GO term: positive regulation of synaptic assembly at neuromuscular junction
Species: Caenorhabditis elegans
Database: Gene Ontology annotations
Description: Any process that activates or increases the frequency, rate or extent of synaptic assembly at neuromuscular junction.
Identifier: GO:0045887
Synonyms: up regulation of synaptic growth at neuromuscular junction; up-regulation of synaptic growth at neuromuscular junction; upregulation of synaptic growth at neuromuscular junction
Parent terms: is a regulation of synaptic assembly at neuromuscular junction; is a positive regulation of developmental growth; is a positive regulation of synapse assembly; is a positive regulation of neuromuscular junction development
Regulates: positively regulates synaptic assembly at neuromuscular junction
Aspect: biological process
Evidence codes: IEA electronic annotation; IGI genetic interaction; IMP mutant phenotype

Genes annotated directly (9):
- aex-5 (Endoprotease aex-5): involved in, IGI with fsn-1 PMID:23665919
- bli-4 (Endoprotease bli-4): involved in, IGI with fsn-1 PMID:23665919; IEA
- daf-16 (Forkhead box protein O): involved in, IGI with egl-3, fsn-1 PMID:23665919; IGI with fsn-1, daf-2 PMID:23665919
- daf-2 (Insulin-like receptor subunit beta;Protein kinase domain-containing protein;receptor protein-tyrosine kinase): involved in, IGI with daf-16, fsn-1 PMID:23665919
- egl-21 (Carboxypeptidase E): involved in, IGI with fsn-1 PMID:23665919
- egl-3 (Neuroendocrine convertase 2): involved in, IGI with daf-16, fsn-1 PMID:23665919
- fsn-1 (F-box/SPRY domain-containing protein 1): involved in, IGI with egl-3, daf-16 PMID:23665919; IGI with daf-16, daf-2 PMID:23665919; IGI with egl-21 PMID:23665919; IGI with kpc-1 PMID:23665919; 3 more
- kpc-1 (Furin-like protease kpc-1): involved in, IGI with fsn-1 PMID:23665919; IEA
- unc-104 (Kinesin-like protein unc-104): involved in, IMP PMID:12885562
